Organism: Homo sapiens
Source: KEA3, PhosphoSitePlus 2021 library
Content: substrates from PhosphoSitePlus

Substrates (28):
ATG4B, DENND3, SEC23A, MAD1L1, BECN1, ATG13, SDCBP, ENO1, FBP1, FUNDC1, FLCN, ATG101, AMBRA1, ATG16L1, RB1CC1, SEC23B, RPTOR, SMCR8, SEC16A, STING1, HK1, ATG9A, FLII, PFKM, RIPK1,
PIK3C3, NR3C2, CDC37

Kinase: ULK1 (unc-51 like autophagy activating kinase 1)
